Organism: Sus scrofa
Source: Gene Ontology annotations
Aspect: biological process
Evidence codes: IEA electronic annotation; ISS sequence or structural similarity

Genes annotated directly (3):
- ECEL1 (endothelin converting enzyme like 1): involved in, IEA
- RAB3A (RAB3A, member RAS oncogene family): involved in, ISS
- YWHAZ (tyrosine 3-monooxygenase/tryptophan 5-monooxygenase activation protein zeta): involved in, IEA

Further genes annotated to more specific terms (2):
GAA ODAD4

GO term: respiratory system process
A process carried out by the organs or tissues of the respiratory system. The respiratory system is an organ system responsible for respiratory gaseous exchange.
Identifier: GO:0003016
Synonyms: respiratory gaseous exchange
Parent terms: is a system process; part of respiratory gaseous exchange by respiratory system
Child terms with annotated genes: diaphragm contraction (1); mucociliary clearance (1)
